# SIX4 (SIX homeobox 4)

Organism: Homo sapiens
Source: ChEA3 tissue library, hematopoietic
Content: genes co-expressed with the factor in samples of this tissue

Co-expressed genes (300):
MOGAT3, RP11-307A17.2, FAM227A, CA5A, ADAMTS4, DACT3, GALR1, PDE4C, MOBP, CFAP251, ZNF713, GGT6, PRR19, SDR42E1P3, RP11-757O6.7, MARVELD3, PNMA2, RBM22P2, FTH1P16, FITM2, FBLIM1, RNF207, RP11-973N13.5, GLB1L3, LRRC49,
BMPR1A, CPT1C, LGSN, RERG, PLPP2, AC114755.3, EML1, LINC03042, ZBTB8A, SCRG1, IGHVIV-44-1, SSTR2, RP13-130D24.1, TSPAN10, DRAXIN, SLC16A10, NPFFR1, DHDDS, LGI1, CHST6, TACC2, PLXNA3, FFAR2, ZNF554, DTNA,
GJC1, KIF6, CLCN2, PPP1R13L, RP11-609L3.2, PLA2G4C, ZNF793, FARP1, AL354828.2, RTN2, HSD17B2, HAMP, TSLIG3C, ZNF774, ZNF382, PRKN, UGGT2, GFOD2, TCF23, GIPR, ZNF19, PROSER3, FUT2, TLCD2, WTIP,
PTGIS, ZNF483, SCN3B, ADAMTSL3, KCNG4, CCDC30, CACNA1A, KCNJ5, ARPIN, RBFOX3, FBXO48, KCNK3, SLC22A11, COLEC12, BCAS4, PCDHB1, GRAMD4P3, CFAP74, RPLP0P2, SEC14L6, SLC29A4, SYNPO2L, CA14, PKD1L2, HUNK,
CNN1, CYP3A43, ABCA8, ALX4, LASP1NB, RP11-617J18.1, AC073065.3, POPDC1, AC005822.1, GTF2IRD1, RIMS2, SAMD5, NPHP1, INSYN1, MOCOS, RFTN2, PTK6, TIPE3, KSR2, FBXW10, MYO15A, RP11-804M7.1, CYP4F8, MANSC1, ZNF385C,
ZNF843, SLC28A2, ITGA10, EMP2, ZFP42, PCDHA5, RP11-111M22.2, RP11-286N22.8, STMND1, CCN5, ANKS4B, DENND2A, TERB1, GHR, ZNF90P3, GREB1, DUOX1, ZKSCAN3, SLC25A26, SLC35E3, RP11-248J23.5, CHST5, OPA3, MPLKIP, LCTL,
KCNH6, KCTD19, EYS, MGAT4C, CATSPERG, TRIM16L, INTU, RND2, COL27A1, HCAR1, CDKL5, MAST1, HSPA4L, LRRC36, NMNAT1, PRSS27, ADGRG2, ZNF556, RP11-178C3.6, ABCB5, YWHAQP5, CNKSR3, CYP2B6, A1BG, LETM2,
AC025335.1, GTF2IRD2, LRMDA, MYH7B, SCIN, NKAP, AC104451.2, ARHGEF4, AACS, DISP2, CAMK2B, ITIH5, PEX13, AC016712.1, OPRD1, SVOP, CCDC162P, TMEM213, VSTM4, KIR3DX1, P2RX5-TAX1BP3, SH2D3A, EMC3-AS1, ZNF114, RILPL1,
SPIRE2, HES2, AC105339.1, SLC24A2, ZBTB8B, OTUD7B, ETFBKMT, FYB2, CFAP221, PTPN3, APBA3, NRXN3, IFT22, ZNF519, AP4S1, SLC44A3-AS1, MAPT, SLC7A14, SYTL2, B3GNT6, RPP14, HINFP, PCDHGA8, ADAM29, OR51E2,
TYRO3, SLC1A2, SLC4A8, NOS1, ATP6V0D2, SULT2A1, TIAM2, PTGR2, CTRC, CYP3A5, SLITRK2, C5AR2, DMWD, SPATA21, CATSPERB, DNAJC5B, DSG3, SHH, SLC1A6, AC092933.4, ZFR2, RP11-382D8.5, WNT9B, FBXO27, CTB-167G5.6,
DNAL1, RGS9, C2orf92, CSPG4P12, TFAP4, CNDP1, C2orf81, LHFPL5, RP11-2I17.1, UPB1, SLC36A2, ATP8B1, CH17-60O17.11, IGHVII-44-2D, SRGAP3, WDPCP, NR1I3, MLXIPL, SOX13, MAS1, CACNG8, PCDHA10, ACOT11, ONECUT3, SYT5,
RP11-176H8.1, PRR27, OLA1P3, IYD, ECHDC2, RP11-77H9.1, AC110926.4, TMEM192, FRMPD1, MOCS3, NUGGC, RP5-961K14.2, C3orf70, SLC13A4, TLCD3B, ZNF568, NANOS1, METTL2B, MAGEA10, WDR31, RSU1P2, LTO1, SLC14A2, HSD11B1L, ZNF716
